Organism: Xenopus tropicalis
Source: Gene Ontology annotations
Aspect: molecular function
Evidence codes: IEA electronic annotation; ISS sequence or structural similarity

Genes annotated directly (1):
- slc32a1 (solute carrier family 32 member 1): enables, ISS; IEA

GO term: gamma-aminobutyric acid:proton antiporter activity
Enables the transfer of a solute or solutes from one side of a membrane to the other according to the reaction: 4-aminobutanoate(out) + H+(in) = 4-aminobutanoate(in) + H+(out).
Identifier: GO:0140800
Parent terms: is a proton transmembrane transporter activity; is a gamma-aminobutyric acid transmembrane transporter activity; is a secondary active monocarboxylate transmembrane transporter activity; is a amino acid:monoatomic cation antiporter activity
